# nuclear ubiquitin ligase complex

Organism: Danio rerio
Source: Gene Ontology annotations
Aspect: cellular component
Evidence codes: IBA biological aspect of ancestor

A ubiquitin ligase complex found in the nucleus.

Genes annotated directly (1):
- babam2 (BRISC and BRCA1 A complex member 2): part of, IBA

Further genes annotated to more specific terms (27):
anapc1, anapc10, anapc13, anapc15, anapc2, anapc4, anapc5, anapc7, bard1, bmi1a, bmi1b, cbx2, cbx7b, cdc20, cdc26, fzr1b, mad2l2, pcgf1, pcgf5a, pcgf5b, phc2a, phc2b, phc3a, phc3b, rnf2,
si:dkey-74k8.4, ube2s

Identifier: GO:0000152
Parent terms: is a ubiquitin ligase complex; is a nuclear protein-containing complex
Child terms with annotated genes: anaphase-promoting complex (13); BRCA1-BARD1 complex (2); PRC1 complex (12)
